diphenylditelluride
Homo sapiens, Harmonizome dataset CTD Gene-Chemical Interactions

Link: http://ctdbase.org/detail.go?type=chem&acc=C434247
Set type: chemical
Association: gene-chemical associations by manual literature curation
Measurement: association by literature curation

Genes (12):
- AKT1 (AKT serine/threonine kinase 1)
- CASP3 (caspase 3)
- GFAP (glial fibrillary acidic protein)
- MAPK1 (mitogen-activated protein kinase 1)
- MAPK3 (mitogen-activated protein kinase 3)
- MAPK8 (mitogen-activated protein kinase 8)
- NEFH (neurofilament heavy chain)
- NEFL (neurofilament light chain)
- NEFM (neurofilament medium chain)
- PPP1R1B (protein phosphatase 1 regulatory inhibitor subunit 1B)
- PRKACA (protein kinase cAMP-activated catalytic subunit alpha)
- VIM (vimentin)
